Organism: Caenorhabditis elegans
Source: WormBase phenotype annotations

Genes whose perturbation gives this phenotype (288):
- aat-3: (RNAi) WBPaper00005655
- acdh-10 (putative medium-chain specific acyl-CoA dehydrogenase 10, mitochondrial): (RNAi) WBPaper00031915
- acox-1.2 (Acyl-coenzyme A oxidase acox-1.2): (RNAi) WBPaper00034742; (RNAi) WBPaper00039810
- acox-1.4: (RNAi) WBPaper00036075; (RNAi) WBPaper00031915; (RNAi) WBPaper00045372
- acs-1: (RNAi) WBPaper00039810
- acs-2: (allele) WBPaper00039810; (RNAi) WBPaper00005655; (RNAi) WBPaper00039810; 1 more
- acs-4: (RNAi) WBPaper00031915
- acs-5: (RNAi) WBPaper00031915
- adpr-1: (RNAi) WBPaper00030936
- age-1: (allele) WBPaper00003347
- aipr-1: (RNAi) WBPaper00005655
- akt-1: (allele) WBPaper00032936; (allele) WBPaper00035277; (allele) WB:WBVar00249447
- akt-2: (allele) WB:WBVar00249839
- aldo-2: (RNAi) WBPaper00054979
- alh-1: (RNAi) WBPaper00035962
- ard-1 (3-hydroxyacyl-CoA dehydrogenase;3-hydroxyacyl-CoA dehydrogenase type-2): (RNAi) WBPaper00031915
- atf-2: (RNAi) WBPaper00038218
- atgl-1: (RNAi) WBPaper00032396; (RNAi) WBPaper00045710; (RNAi) WBPaper00051284
- atp-2: (RNAi) WBPaper00029254
- atp-3: (RNAi) WBPaper00029254
- attf-2: (allele) WB:WBVar00251158
- bas-1: (allele) WBPaper00044757
- bec-1: (allele) WBPaper00041842; (RNAi) WBPaper00041842
- bus-24 (Post-GPI attachment to proteins factor 2-like): (RNAi) WBPaper00005655
- C03H5.4: (RNAi) WBPaper00045710
- C04G2.5: (RNAi) WBPaper00005655
- C09G12.5 (DUF148 domain-containing protein): (RNAi) WBPaper00005655
- C18H9.5: (RNAi) WBPaper00005655
- C24F3.2: (RNAi) WBPaper00005655
- C34F6.11: (RNAi) WBPaper00005655
- C44E4.5: (RNAi) WBPaper00005655
- C45E1.5: (RNAi) WBPaper00036075
- C50D2.1: (RNAi) WBPaper00005655
- cbp-1: (RNAi) WBPaper00035483; (RNAi) WBPaper00033126
- cep-1: (allele) WBPaper00041842
- ckr-2 (G-protein coupled receptors family 1 profile domain-containing protein): (allele) WBPaper00031602
- clec-227: (RNAi) WBPaper00005655
- col-117: (RNAi) WBPaper00005655
- col-119: (RNAi) WBPaper00005655
- col-125: (RNAi) WBPaper00005655
- col-178: (RNAi) WBPaper00005655
- col-179: (RNAi) WBPaper00005655
- col-3: (RNAi) WBPaper00005655
- cox-7C: (RNAi) WBPaper00029254
- cpt-6: (RNAi) WBPaper00031915; (RNAi) WBPaper00045372
- ctl-1: (allele) WBPaper00041478
- ctl-2: (allele) WBPaper00041478
- ctl-3: (allele) WBPaper00041478
- D1054.1: (RNAi) WBPaper00045710
- daf-1: (allele) WBPaper00032082
- daf-11: (allele) WBPaper00059441
- daf-16: (allele) WBPaper00032936; (RNAi) WBPaper00032310
- daf-2: (allele) WBPaper00032150; (allele) WBPaper00038379; (RNAi) WBPaper00029254; 4 more
- daf-22: (RNAi) WBPaper00045372
- daf-4: (allele) WBPaper00032082
- daf-7: (allele) WBPaper00032082
- daf-9: (allele) WBPaper00024451
- decr-1.1: (RNAi) WBPaper00042308
- dhs-12: (RNAi) WBPaper00005655
- din-1: (allele) WBPaper00024451
- dlgr-1: (RNAi) WBPaper00005655
- dohh-1: (RNAi) WBPaper00005655
- dop-1: (allele) WBPaper00044757; (allele) WB:WBVar00249573
- dur-1: (RNAi) WBPaper00005655
- E04F6.6: (RNAi) WBPaper00005655
- ech-1.1 (Trifunctional enzyme subunit alpha, mitochondrial): (RNAi) WBPaper00025114
- ech-3: (RNAi) WBPaper00031915
- ech-8: (RNAi) WBPaper00034742
- EEED8.2: (RNAi) WBPaper00031915
- egl-20: (RNAi) WBPaper00005655
- egl-4: (allele) WBPaper00027171
- eif-6: (RNAi) WBPaper00061889
- elk-2: (RNAi) WBPaper00005655
- elo-1: (RNAi) WBPaper00005655
- ets-5: (allele) WBPaper00050780
- F12E12.2: (RNAi) WBPaper00005655
- F15B9.10: (RNAi) WBPaper00005655
- F25G6.9: (RNAi) WBPaper00005655
- F25H8.2: (RNAi) WBPaper00005655
- F31F6.2: (RNAi) WBPaper00005655
- F33D4.6: (RNAi) WBPaper00005655
- F44D12.16: (RNAi) WBPaper00005655
- F46C5.6: (RNAi) WBPaper00005655
- F47B8.3 (Glutaredoxin domain-containing protein): (RNAi) WBPaper00005655
- F47B8.4: (RNAi) WBPaper00005655
- F49C12.15: (RNAi) WBPaper00005655
- F49F1.4: (RNAi) WBPaper00005655
- F52C12.2: (RNAi) WBPaper00005655
- F54C9.7: (RNAi) WBPaper00040287
- F56A4.3: (RNAi) WBPaper00035962
- F56B3.2: (RNAi) WBPaper00005655
- F56D5.9: (RNAi) WBPaper00005655
- far-2: (RNAi) WBPaper00054979
- fbf-1: (RNAi) WBPaper00061889
- fbf-2: (RNAi) WBPaper00061889
- fbxa-185: (RNAi) WBPaper00042308
- fbxa-59: (RNAi) WBPaper00005655
- fdgt-1: (allele) WBPaper00042558; (RNAi) WBPaper00042558
- fdgt-2: (RNAi) WBPaper00005655
- fil-1: (RNAi) WBPaper00033126; (RNAi) WBPaper00045710
- fil-2: (RNAi) WBPaper00033126
- flp-13: (allele) WB:WBVar00251334
- flp-18: (allele) WBPaper00033064; (allele) WB:WBVar00251114
- frk-1: (RNAi) WBPaper00005655
- glc-3: (allele) WBPaper00059441
- glp-1: (allele) WBPaper00032310; (RNAi) WBPaper00061889
- glr-7: (RNAi) WBPaper00005655
- gon-1: (RNAi) WBPaper00061889
- gpd-2 (Glyceraldehyde-3-phosphate dehydrogenase 2): (RNAi) WBPaper00054979
- gpd-3: (RNAi) WBPaper00054979
- gst-10: (RNAi) WBPaper00035962
- H05L14.2: (RNAi) WBPaper00005655
- hil-8: (RNAi) WBPaper00005655
- hlh-15: (RNAi) WBPaper00005655
- hlh-2: (RNAi) WBPaper00061889
- hlh-28: (RNAi) WBPaper00029063
- hlh-29: (RNAi) WBPaper00029063
- hlh-6: (allele) WBPaper00032277
- hsp-4: (RNAi) WBPaper00033126
- icd-2: (RNAi) WBPaper00029254
- igcm-3: (RNAi) WBPaper00005655
- inos-1: (RNAi) WBPaper00005655
- ins-12: (allele) WB:WBVar00251730
- ins-5: (allele) WB:WBVar00251429
- ins-6: (allele) WB:WBVar00251303
- inx-19: (allele) WBPaper00059441
- ire-1: (RNAi) WBPaper00033126
- islo-1: (RNAi) WBPaper00005655
- K02E10.4 (uncharacterized protein): (RNAi) WBPaper00005655
- K02E10.5: (RNAi) WBPaper00005655
- K07A1.13: (RNAi) WBPaper00005655
- K08A2.12: (allele) WB:WBVar00250053
- K08A2.16: (allele) WB:WBVar00250053
- K09C4.5: (RNAi) WBPaper00005655
- kat-1: (allele) WB:WBVar00250057; (RNAi) WBPaper00031915
- kin-1: (RNAi) WBPaper00045710
- klf-1: (RNAi) WBPaper00032071
- klf-3: (RNAi) WBPaper00039810
- kri-1: (RNAi) WBPaper00032310
- lbp-5: (allele) WBPaper00039781; (RNAi) WBPaper00039781
- lbp-9: (RNAi) WBPaper00036254
- let-355: (RNAi) WBPaper00061889
- lid-1: (RNAi) WBPaper00045710
- lin-1: (RNAi) WBPaper00005655
- linc-85: (RNAi) WBPaper00005655
- lipl-1 (Lipase lipl-1): (allele) WB:WBVar00250947
- lipl-4 (Lipase lipl-4): (RNAi) WBPaper00032310
- lips-1: (RNAi) WBPaper00045710
- lips-13: (RNAi) WBPaper00045710
- lips-2: (RNAi) WBPaper00045710
- lmn-1: (RNAi) WBPaper00061779
- lpr-1: (RNAi) WBPaper00005655
- ltah-1.2: (RNAi) WBPaper00040287
- M70.1: (RNAi) WBPaper00005655
- M70.3: (RNAi) WBPaper00005655
- mafr-1: (RNAi) WBPaper00046188
- maoc-1: (RNAi) WBPaper00005655
- maph-1.2: (RNAi) WBPaper00005655
- maph-1.3: (RNAi) WBPaper00005655
- marc-5: (RNAi) WBPaper00005655
- mbr-1: (RNAi) WBPaper00005655
- mir-267: (RNAi) WBPaper00036254
- mks-5 (Protein fantom): (RNAi) WBPaper00005655
- mlst-8: (RNAi) WBPaper00032966
- mod-1: (allele) WBPaper00031915
- msd-1: (RNAi) WBPaper00005655
- msd-2: (RNAi) WBPaper00005655
- msd-3: (RNAi) WBPaper00005655
- msp-10: (RNAi) WBPaper00005655
- msp-36: (RNAi) WBPaper00005655
- msp-56: (RNAi) WBPaper00005655
- msp-76: (RNAi) WBPaper00005655
- msp-77: (RNAi) WBPaper00005655
- msp-78: (RNAi) WBPaper00005655
- msp-79: (RNAi) WBPaper00005655
- mstr-2: (RNAi) WBPaper00005655
- mtch-1: (RNAi) WBPaper00029254
- mys-1: (RNAi) WBPaper00061889
- ndub-10: (RNAi) WBPaper00029254
- nhr-10 (Nuclear hormone receptor family member nhr-10): (RNAi) WBPaper00036254
- nhr-109: (RNAi) WBPaper00036254
- nhr-12: (RNAi) WBPaper00036254
- nhr-137: (allele) WB:WBVar00250089; (RNAi) WBPaper00005655
- nhr-142: (RNAi) WBPaper00036254
- nhr-178: (RNAi) WBPaper00005655; (RNAi) WBPaper00036254
- nhr-234: (RNAi) WBPaper00036254
- nhr-273: (RNAi) WBPaper00036254
- nhr-28: (RNAi) WBPaper00036254
- nhr-41 (Nuclear Hormone Receptor family;Nuclear hormone receptor E75;Nuclear receptor): (RNAi) WBPaper00036254
- nhr-45: (allele) WBPaper00036254; (RNAi) WBPaper00036254
- nhr-49: (allele) WBPaper00035277; (allele) WBPaper00039781; (RNAi) WBPaper00005655; 3 more
- nhr-64: (RNAi) WBPaper00036075
- nhr-66 (Nuclear hormone receptor family member nhr-66): (RNAi) WBPaper00036254
- nhr-68: (RNAi) WBPaper00005655
- nhr-70: (RNAi) WBPaper00036254
- nhr-79: (RNAi) WBPaper00036254
- nhr-8: (RNAi) WBPaper00005655
- nhr-86: (allele) WBPaper00036254; (RNAi) WBPaper00036254
- nhr-88: (allele) WB:WBVar00250053
- nhr-91: (RNAi) WBPaper00036254
- nlp-11: (RNAi) WBPaper00005655
- nlp-12: (allele) WBPaper00031602
- nlp-49: (RNAi) WBPaper00005655
- nlp-7: (allele) WB:WBVar00251778
- nmat-2: (RNAi) WBPaper00005655
- nog-1: (RNAi) WBPaper00044873
- npr-16: (RNAi) WBPaper00005655
- npr-9: (allele) WBPaper00031455
- nspg-9: (RNAi) WBPaper00005655
- nst-1: (RNAi) WBPaper00061889
- nuo-1: (RNAi) WBPaper00029254
- oig-2: (RNAi) WBPaper00005655
- osm-12: (allele) WBPaper00038218
- peb-1: (RNAi) WBPaper00005655
- pept-1: (RNAi) WBPaper00034742; (RNAi) WBPaper00040287
- pes-9: (RNAi) WBPaper00040287
- piki-1: (RNAi) WBPaper00005655
- pmp-1: (RNAi) WBPaper00045372
- pmp-2 (Peroxisomal Membrane Protein related): (RNAi) WBPaper00045372
- pmt-1: (RNAi) WBPaper00038215
- pop-1: (RNAi) WBPaper00061889
- prx-5: (RNAi) WBPaper00045372
- puf-8 (PUM-HD domain-containing protein): (RNAi) WBPaper00061889
- R07A4.2: (RNAi) WBPaper00005655
- R105.5: (RNAi) WBPaper00005655
- R10D12.10: (RNAi) WBPaper00005655
- R11H6.5: (RNAi) WBPaper00005655
- rict-1: (allele) WBPaper00032936; (allele) WBPaper00032966; (RNAi) WBPaper00032936
- rpac-19: (RNAi) WBPaper00061889
- rpt-5: (RNAi) WBPaper00061889
- rpy-1: (allele) WB:WBVar00249427; (RNAi) WBPaper00005655
- rsr-2: (RNAi) WBPaper00032936
- sams-1: (RNAi) WBPaper00038215; (RNAi) WBPaper00042257; (RNAi) WBPaper00054979
- sdz-24: (RNAi) WBPaper00005655
- sem-5: (RNAi) WBPaper00029254
- ser-5: (allele) WB:WBVar00251496; (allele) WB:WBVar00251502
- sft-4: (RNAi) WBPaper00040287
- sgk-1: (allele) WBPaper00032936; (allele) WBPaper00032966; (RNAi) WBPaper00032966
- sinh-1 (Stress-activated map kinase-interacting protein 1 homolog): (allele) WBPaper00051289; (RNAi) WBPaper00032936
- sir-2.1: (allele) WBPaper00036476
- sol-1: (RNAi) WBPaper00005655
- sra-26: (RNAi) WBPaper00005655
- srbc-42: (RNAi) WBPaper00005655
- sri-34: (RNAi) WBPaper00005655
- sru-1: (RNAi) WBPaper00005655
- sru-31: (RNAi) WBPaper00005655
- srw-103: (RNAi) WBPaper00005655
- srz-37: (RNAi) WBPaper00005655
- stdh-3: (allele) WB:WBVar00249965
- str-78: (RNAi) WBPaper00005655
- swt-1: (RNAi) WBPaper00005655
- T04C9.1: (RNAi) WBPaper00005655
- T04C9.2: (RNAi) WBPaper00005655
- T07F8.1: (RNAi) WBPaper00005655
- T12A2.21: (RNAi) WBPaper00005655
- T14B1.1: (RNAi) WBPaper00005655
- T14B4.8: (RNAi) WBPaper00005655
- T19A6.1: (allele) WB:WBVar00251496; (allele) WB:WBVar00251502
- T19E7.24: (allele) WBPaper00041842
- tass-1: (RNAi) WBPaper00005655
- tmem-39: (RNAi) WBPaper00005655
- tram-1: (RNAi) WBPaper00005655
- trmt-10A: (RNAi) WBPaper00005655
- trpp-12: (RNAi) WBPaper00005655
- ttbk-5: (RNAi) WBPaper00005655
- ttr-48: (RNAi) WBPaper00005655
- tub-1: (allele) WBPaper00038218
- twk-8: (RNAi) WBPaper00005655
- ubc-7: (RNAi) WBPaper00061889
- ucp-4: (allele) WBPaper00040122; (RNAi) WBPaper00040353; (RNAi) WBPaper00040122
- ugt-21: (RNAi) WBPaper00005655
- unc-31: (allele) WBPaper00053887
- utp-20: (allele) WBPaper00058882
- vit-1: (RNAi) WBPaper00059995
- wrn-1: (allele) WBPaper00058882
- Y11D7A.8: (RNAi) WBPaper00005655
- Y46E12BL.2: (RNAi) WBPaper00061889
- Y54G11A.22: (allele) WBPaper00041478
- Y54G11A.24: (allele) WBPaper00041478
- Y57A10B.t1: (RNAi) WBPaper00005655
- Y67A6A.1: (RNAi) WBPaper00005655
- Y73C8C.4: (RNAi) WBPaper00005655
- Y75B12A.2: (RNAi) WBPaper00005655
- ZC513.2: (RNAi) WBPaper00005655
- zfh-2: (RNAi) WBPaper00061889
- ZK1321.1: (RNAi) WBPaper00005655
- ZK550.6: (RNAi) WBPaper00042308
- ztf-6: (RNAi) WBPaper00005655

Phenotype: fat content increased
Animals exhibit a greater amount of fat or lipids than observed in control animals.
Identifier: WBPhenotype:0001184
Parent terms: is a fat content variant
